# ASG

Organism: Caenorhabditis elegans
Source: WormBase anatomy annotations
Further genes annotated only to more specific terms: 515

Neuron class of two ciliated neurons that are part of the amphid sensilla; the endings are in the amphid channel, which is open to the outside.

Genes expressed here: enriched, WBPaper00061340 (295):
Y71F9AL.7, zip-7, fbxb-7, mel-28, F22E5.20, ctf-18, hil-3, Y23H5A.2, fbxb-78, T24C4.2, fbxb-40, tofu-6, hasp-1, C03D6.9, fbxb-11, bmk-1, lin-53, kle-2, cdk-1, C08F8.15, set-1, fbxb-67, F10C1.9, Y46G5A.8, T04D1.2,
Y69A2AR.28, W04A8.3, Y116F11A.1, ced-8, rgs-11, arrd-1, fbxl-5, fbxb-108, hsp-16.41, sas-5, F26F4.8, F58D2.3, fbxb-37, M01D1.12, acs-4, sdz-28, fbxb-62, ctf-8, fbxb-15, sas-7, fbxb-25, Y106G6H.16, T19C3.5, atz-1, lig-1,
cyd-1, clec-12, fbxb-75, fbxb-52, K07A1.15, rol-8, ify-1, T27F6.10, ced-11, Y82E9BR.17, zen-4, isw-1, C36B1.14, fbxb-72, lelo-3, F45D11.5, ZK930.6, zig-4, fbxc-29, pif-1, mdf-2, fbxb-18, fbxc-36, mcm-6, cdk-2,
F55C9.14, mcm-5, C06E1.1, hlh-16, his-3, skr-21, col-111, her-1, Y82E9BR.1, lin-32, fbxc-14, inx-2, fbxb-1, Y71F9AL.6, hil-2, unc-61, F48E3.6, zeel-1, F33E2.5, clec-196, dmd-5, Y47G6A.31, C52A10.3, hmg-1.1, rif-1.1,
fbxb-100, sdz-14, cye-1, jmjd-3.2, cpf-1, B0281.5, F44E5.5, aspm-1, gmap-1, fbxb-45, C24H12.1, srx-50, tim-1, Y94H6A.3, C09G4.4, srt-28, Y45G5AM.7, F57G9.3, nop-1, hlh-14, rba-1, fbxb-104, fbxb-10, R04A9.7, rpa-1,
C39B5.2, C40A11.4, sdz-5, Y47D3A.1, F39F10.4, fbxb-107, div-1, skpt-1, M03B6.4, rsa-2, C33E10.1, T03F1.6, vrk-1, K12H6.6, rfc-4, Y75B8A.18, K02B12.2, fbxb-36, hcp-6, dsl-1, mis-12, Y41D4A.3, cyb-3, rfc-3, sto-1,
duxl-1, ces-1, C43D7.8, air-2, Y51H7C.15, fbxb-71, mom-5, olrn-1, orc-3, atg-10, sws-1, ins-2, srt-42, mcm-2, fbxc-18, cnt-2, citk-2, fbxb-26, sdz-4, T27A1.2, fbxl-2, C03C10.5, cdt-1, fbxb-70, toe-2,
W08F4.13, clec-266, fbxb-66, C50F4.6, fbxc-25, K01A6.5, ctf-4, dsl-2, T25E12.6, mcm-3, fbxb-65, chk-1, C41D11.9, cec-8, tyms-1, sgo-1, crn-1, rbm-3.2, bub-1, cyb-1, rbm-3.1, ngn-1, pup-2, pcmd-1, rga-4,
pri-2, zip-8, lron-11, nhr-67, lin-35, T27F6.1, fbxb-88, lelo-4, orc-1, T24B8.3, fbxb-54, F36H5.13, smc-4, fbxa-103, M163.8, pcn-1, sptf-1, srt-41, hcp-4, tir-1, mix-1, W04A8.1, spdl-1, fbxb-102, clc-24,
K04G2.10, T28C6.10, F29G9.1, Y37E3.30, ceh-37, fbxb-60, rnst-2, T05D4.2, F21D9.11, pola-1, cht-1, F53H1.4, F15A4.2, cya-1, erh-2, F34D6.1, lbp-1, mcm-7, fzy-1, Y45G5AM.5, gem-4, his-24, zyg-9, ceh-43, Y27F2A.8,
trr-1, tost-1, fbxb-41, kbp-2, trt-1, T19H12.2, C08F1.6, top-2, rpa-2, his-32, cdl-1, cutl-20, fbxb-51, Y17G9B.11, T02G6.5, rnr-2, F49B2.9, F45C12.17, acs-2, F14B6.3, cks-1, unc-39, gmn-1, fbxb-35, ndc-80,
capg-2, K03H1.7, chaf-1, fbxb-19, cav-1, C12D5.4, unc-84, knl-2, hcp-2, rnr-1, ztf-11, dgn-1, C08F1.10, gfi-3, mcm-4, pold-2, fbxb-8, Y17G9B.2, F33H2.3, fbxc-20

Genes expressed here: enriched, WBPaper00061340; WBPaper00061651 (5):
smo-1, bra-1, B0222.1, droe-4, kvs-2

Genes expressed here: enriched, WBPaper00061651 (165):
aex-5, akt-1, apl-1, arl-3, arrd-4, ast-1, atf-4, B0281.6, B0294.1, bbs-5, bbs-8, bbs-9, blos-2, C05G5.3, C15C7.4, C16D9.9, C25E10.8, C33A12.4, C33B4.4, C39B10.5, C46C11.3, cab-1, cal-2, capa-1, ceh-57,
cfap-20, che-12, che-13, cla-1, cyp-33C4, daf-7, dgk-5, dmd-6, dyf-1, dyf-13, dyf-3, egl-21, ensa-1, ets-5, F02C12.2, F10E9.1, F18A11.5, F19C7.8, F21C10.13, F26E4.3, F28A12.10, F28B12.1, F28D1.6, F28F9.3, F38B7.3,
F38E11.6, F44G4.7, F46A8.13, F47B8.2, F49E8.6, F54G2.1, F58B4.6, F59B8.1, fkh-8, flp-22, flp-27, flp-34, flp-4, flp-5, gcy-11, gcy-15, gcy-21, glb-18, grl-12, gst-39, gst-5, H10D18.1, H10E21.5, his-35, ift-20,
ift-74, ift-81, ifta-2, irld-34, K02F2.5, K02F6.5, K02F6.8, K07C11.10, K10D6.4, kbrl-1, kcnl-1, kcnl-4, ksr-1, lin-11, lntl-1, lron-4, M03A8.3, M03F8.6, melo-1, mks-2, ndk-1, nex-4, nhr-230, nhr-47, nlp-1,
nlp-55, nlp-80, npax-1, npr-42, nrsn-1, nssp-14, nssp-25, nssp-28, nssp-36, nssp-42, nssp-43, nssp-50, nssp-51, nssp-57, nssp-63, nssp-79, osm-5, osm-6, pde-1, pgal-1, pghm-1, plp-1, pnc-2, prdx-2, ptb-1,
R06C1.6, R102.2, rcan-1, rdl-1, rfip-1, rgs-3, sbt-1, shk-1, sri-48, srsy-2, T01A4.9, T03F6.9, T05G5.5, T06G6.3, T23F2.3, T23F2.5, T25B6.4, T27A10.2, tag-89, tax-2, unc-54, W03G1.5, W05E10.2, W05H9.3, xbx-3,
Y102A11A.9, Y17D7B.10, Y37D8A.6, Y38H6C.24, Y41C4A.22, Y43F8C.11, Y70C5A.2, ZC132.11, ZC132.3, ZC239.5, ZC328.3, zchc-1A, zip-2, ZK994.6, znf-474

Identifier: WBbt:0005664
Parent terms: is a amphid neuron; is a chemosensory neuron
Child terms with annotated genes: ASGR (579); ASGL (659)
